# PBX3

Organism: Homo sapiens
Source: miEAA, miRTarBase mature

microRNAs (13):
hsa-miR-93-5p, hsa-let-7c-5p, hsa-miR-144-3p, hsa-miR-181b-5p, hsa-miR-497-5p, hsa-miR-98-5p, hsa-miR-26b-5p, hsa-miR-495-3p, hsa-miR-615-3p, hsa-miR-760, hsa-miR-181a-5p, hsa-miR-33a-3p, hsa-miR-320a-3p
